Set: PFK1
Organism: Saccharomyces cerevisiae
Source: YeastEnrichr library PPI Hubs BioGRID 2018
Set type: interaction partners of the named gene

Genes (89):
- TUB1 (alpha-tubulin TUB1)
- MID1 (Mid1p)
- DHH1 (DExD/H-box ATP-dependent RNA helicase DHH1)
- CMD1 (calmodulin)
- PFK1 (6-phosphofructokinase subunit alpha)
- RPL16A (60S ribosomal protein uL13 RPL16A)
- STE7 (mitogen-activated protein kinase kinase STE7)
- SGF29 (Sgf29p)
- HOF1 (formin-binding protein HOF1)
- RVS167 (amphiphysin)
- TMA46 (translation machinery-associated protein TMA46)
- HRT1 (SCF ubiquitin ligase complex subunit HRT1)
- HSP78 (chaperone ATPase HSP78)
- LAP2 (bifunctional aminopeptidase/epoxide hydrolase)
- NUP192 (Nup192p)
- SNF1 (AMP-activated serine/threonine-protein kinase catalytic subunit SNF1)
- RPD3 (histone deacetylase RPD3)
- PUF2 (Puf2p)
- UBP8 (ubiquitin-specific protease UBP8)
- TEM1 (Ras family GTPase TEM1)
- AIM4 (Aim4p)
- CDC55 (protein phosphatase 2A regulatory subunit CDC55)
- ATG12 (Atg12p)
- ACT1 (actin)
- LSM1 (Lsm1p)
- SUP35 (translation termination factor GTPase eRF3)
- BFR1 (Bfr1p)
- VID24 (glucose-induced degradation complex subunit VID24)
- PTC3 (type 2C protein phosphatase PTC3)
- FAB1 (1-phosphatidylinositol-3-phosphate 5-kinase)
- SBP1 (Sbp1p)
- UBP3 (mRNA-binding ubiquitin-specific protease UBP3)
- PAT1 (deadenylation-dependent mRNA-decapping factor PAT1)
- MLP2 (Mlp2p)
- DBP8 (ATP-dependent RNA helicase DBP8)
- RPT5 (proteasome regulatory particle base subunit RPT5)
- TOM1 (E3 ubiquitin-protein ligase TOM1)
- TUB4 (gamma-tubulin)
- SML1 (ribonucleotide reductase inhibiting protein SML1)
- ARC18 (Arc18p)
- TIF4631 (translation initiation factor eIF4G)
- RPS0A (40S ribosomal protein uS2 RPS0A)
- RAD51 (recombinase RAD51)
- UTP9 (Utp9p)
- PUF3 (mRNA-binding protein PUF3)
- RVB1 (RuvB family ATP-dependent DNA helicase pontin)
- RPN11 (proteasome regulatory particle lid subunit RPN11)
- SAM1 (methionine adenosyltransferase SAM1)
- CSE4 (centromeric DNA-binding histone H3-like protein CSE4)
- PFK2 (6-phosphofructokinase subunit beta)
- AHA1 (Aha1p)
- SWE1 (tyrosine protein kinase SWE1)
- RPN1 (proteasome regulatory particle base subunit RPN1)
- SLA1 (cytoskeletal protein-binding protein SLA1)
- MOB1 (Mob1p)
- CFT1 (cleavage/polyadenylation factor CFT1)
- BRE5 (Bre5p)
- CDC28 (cyclin-dependent serine/threonine-protein kinase CDC28)
- PRP46 (mRNA splicing protein PRP46)
- OTU1 (ubiquitin-specific protease OTU1)
- HSP60 (chaperone ATPase HSP60)
- RVB2 (RuvB family ATP-dependent DNA helicase reptin)
- RLP7 (Rlp7p)
- RPN10 (proteasome regulatory particle base subunit RPN10)
- BCY1 (cAMP-dependent protein kinase regulatory subunit BCY1)
- SHO1 (osmosensor SHO1)
- AKL1 (serine/threonine protein kinase AKL1)
- MKK2 (putative mitogen-activated protein kinase kinase MKK2)
- PMP1 (proteolipid ATPase)
- SSA1 (Hsp70 family ATPase SSA1)
- SSB1 (Hsp70 family ATPase SSB1)
- TEF4 (translation elongation factor EF1B gamma)
- HOG1 (mitogen-activated protein kinase HOG1)
- COX20 (Cox20p)
- RTK1 (putative serine/threonine protein kinase RTK1)
- URN1 (Urn1p)
- SEN15 (Sen15p)
- MEK1 (serine/threonine protein kinase MEK1)
- SAM50 (SAM complex subunit SAM50)
- HHF1 (histone H4)
- LSB3 (Lsb3p)
- TMA108 (Tma108p)
- IME2 (protein kinase IME2)
- GRR1 (SCF ubiquitin ligase complex subunit GRR1)
- TPK3 (cAMP-dependent protein kinase catalytic subunit TPK3)
- SMT3 (SUMO family protein SMT3)
- ARO1 (pentafunctional protein ARO1p)
- HRD1 (E3 ubiquitin-protein ligase HRD1)
- KIC1 (putative serine/threonine protein kinase KIC1)
